Organism: Mus musculus
Source: MSigDB 2026.2.Mm, GO biological process

Members (281):
6030468B19Rik, Adora2b, Adora3, Ankrd17, Anxa1, Ap1g1, Arg1, Arid5a, Atad5, Azgp1, B2m, Bid, Brd2, Brd4, Btk, C3, C6, Cadm1, Ccl19, Ccl2, Ccr2, Ccr7, Cd160, Cd177, Cd1d1,
Cd226, Cd244a, Cd24a, Cd27, Cd28, Cd36, Cd37, Cd40, Cd46, Cd55, Cd55b, Cd7, Cd74, Cd81, Cd86, Cfp, Clcf1, Clec7a, Clnk, Colec10, Colec11, Crhr1, Crtam, Cyrib, Ddrgk1,
Ddx1, Ddx21, Ddx60, Dennd1b, Dhx36, Dhx58, Dnajb9, Dpp4, Ep300, Ephb2, Exosc3, Exosc6, F2rl1, Fadd, Fbxo38, Fcer1a, Fcer1g, Fcer2a, Fcgr1, Fcgr3, Fcnb, Ffar2, Ffar3, Fgr, Foxp1,
Foxp3, Fzd5, Gab2, Galnt2, Gata1, Gata2, Gata3, Gimap3, Gimap5, Gm42742, Gpi1, H2-D1, H2-DMb1, H2-DMb2, H2-K1, H2-M1, H2-M10.1, H2-M11, H2-M2, H2-M3, H2-M9, H2-Q10, H2-Q6, H2-Q7, H2-T23,
H2-T24, H2-T3, H60b, H60c, Hk1, Hlx, Hmces, Hpx, Hspa8, Hspd1, Htr2a, Ifng, Ighe, Ighg1, Ighg2b, Ighg2c, Ighg3, Ighm, Il10, Il12a, Il12b, Il13, Il17a, Il17f, Il18,
Il18r1, Il18rap, Il1b, Il1r1, Il2, Il21, Il23a, Il33, Il4, Il4ra, Il5, Il6, Inava, Irf1, Irf5, Itgam, Itgb2, Itgb2l, Kit, Klhl22, Klk7, Klrb1c, Klrd1, Klre1, Klri1,
Klri2, Klrk1, Kmt5b, Kmt5c, Lacc1, Lag3, Lamp1, Laptm5, Lbp, Lta, Lypd10, Lypd11, Mad2l2, Malt1, Map3k7, Masp1, Masp2, Mavs, Mbl2, Mif, Mir326, Mlh1, Mr1, Ms4a2, Msh2,
Myo18a, Mzb1, Nectin2, Nfkbid, Nfkbiz, Nlrp3, Nmu, Nmur1, Nod2, Nr4a3, Nsd2, Opa1, P2rx7, Paxip1, Pck1, Pgc, Phb1, Phb2, Pik3c3, Pla2g3, Pla2g5, Plcg2, Pld2, Pms2, Pnp,
Pomc, Prkaa1, Prkcz, Ptafr, Ptpn22, Ptprc, Pvr, Raet1d, Raet1e, Rara, Rasgrp1, Rasgrp4, Rbp4, Rif1, Rigi, Ripk2, Rps19, Rsad2, Rtn4, Sash3, Scimp, Sectm1a, Sectm1b, Sell, Sema7a,
Sh2d1a, Sh2d1b1, Sh2d1b2, Shld1, Shld2, Shld3, Sirt1, Slamf1, Slamf6, Slc22a13, Snx4, Socs5, Sphk2, Spi1, Spon2, Stap1, Stat5a, Stat5b, Stat6, Stx4a, Stx7, Stxbp1, Stxbp2, Syk, Tac1,
Tap2, Tbx21, Tek, Tfrc, Tgfb1, Ticam1, Tlr2, Tlr4, Tlr9, Tnf, Tnfrsf14, Tnfrsf4, Tnfsf13, Tnfsf4, Traf2, Traf6, Trem2, Trim6, Trp53bp1, Tyrobp, Ufl1, Ulbp1, Usp17le, Vamp8, Vav1,
Wnt5a, Xbp1, Xcl1, Ywhag, Zbtb1, Zp3

Gene list: GOBP_POSITIVE_REGULATION_OF_IMMUNE_EFFECTOR_PROCESS
positive regulation of immune effector process
Exact source: GO:0002699
